# PMC3245719__F1

Organism: Homo sapiens
Source: Harmonizome dataset PFOCR Pathway Figure Associations 2024
Set type: pathway
Association: protein-pathway associations extracted from figures in published literature
Measurement: association by literature curation

Bioenergetic regulation of cellular physiology and gene expression (Pathway Figure Optical Character Recognition, )

Genes (7):
AUH BAX GPX1 MCAT PI3 PTEN SIRT1

Study: PMC3245719
Link: https://pfocr.wikipathways.org/figures/PMC3245719__F1.html
